Organism: Homo sapiens
Source: Harmonizome dataset CTD Gene-Disease Associations
Set type: disease
Association: gene-disease associations by manual literature curation
Measurement: association by literature curation

Genes (65):
- TNF (tumor necrosis factor)
- HLA-B (major histocompatibility complex, class I, B)
- C2 (complement C2)
- IL1B (interleukin 1 beta)
- C9 (complement C9)
- IL1A (interleukin 1 alpha)
- ABCB1 (ATP binding cassette subfamily B member 1)
- CYP3A4 (cytochrome P450 family 3 subfamily A member 4)
- NOS2 (nitric oxide synthase 2)
- CASP3 (caspase 3)
- TP53 (tumor protein p53)
- IFNG (interferon gamma)
- CASP8 (caspase 8)
- IL4 (interleukin 4)
- IL6 (interleukin 6)
- BAX (BCL2 associated X, apoptosis regulator)
- CDKN1B (cyclin dependent kinase inhibitor 1B)
- HSPA8 (heat shock protein family A (Hsp70) member 8)
- ABCC2 (ATP binding cassette subfamily C member 2)
- CDKN1A (cyclin dependent kinase inhibitor 1A)
- MDM2 (MDM2 proto-oncogene)
- IGF1 (insulin like growth factor 1)
- CAT (catalase)
- MMP3 (matrix metallopeptidase 3)
- BCL2L1 (BCL2 like 1)
- CASP9 (caspase 9)
- NR1I2 (nuclear receptor subfamily 1 group I member 2)
- FOXO1 (forkhead box O1)
- CCL2 (C-C motif chemokine ligand 2)
- RB1 (RB transcriptional corepressor 1)
- RELA (RELA proto-oncogene, NF-kB subunit)
- FAS (Fas cell surface death receptor)
- TGFB1 (transforming growth factor beta 1)
- S100A9 (S100 calcium binding protein A9)
- ABCG2 (ATP binding cassette subfamily G member 2 (JR blood group))
- DDIT3 (DNA damage inducible transcript 3)
- HMOX1 (heme oxygenase 1)
- GPX2 (glutathione peroxidase 2)
- JUN (Jun proto-oncogene, AP-1 transcription factor subunit)
- MMP2 (matrix metallopeptidase 2)
- NR1I3 (nuclear receptor subfamily 1 group I member 3)
- CCNG1 (cyclin G1)
- CCND1 (cyclin D1)
- SOD2 (superoxide dismutase 2)
- PARP1 (poly(ADP-ribose) polymerase 1)
- UGT1A1 (UDP glucuronosyltransferase family 1 member A1)
- AKT1 (AKT serine/threonine kinase 1)
- IGF1R (insulin like growth factor 1 receptor)
- BCL2 (BCL2 apoptosis regulator)
- FASLG (Fas ligand)
- FOS (Fos proto-oncogene, AP-1 transcription factor subunit)
- PTGS2 (prostaglandin-endoperoxide synthase 2)
- GADD45A (growth arrest and DNA damage inducible alpha)
- NQO1 (NAD(P)H quinone dehydrogenase 1)
- UNG (uracil DNA glycosylase)
- HIF1A (hypoxia inducible factor 1 subunit alpha)
- MAPK1 (mitogen-activated protein kinase 1)
- EGR1 (early growth response 1)
- IL5 (interleukin 5)
- PTEN (phosphatase and tensin homolog)
- EDN1 (endothelin 1)
- MPO (myeloperoxidase)
- MUCL1 (mucin like 1)
- VEGFA (vascular endothelial growth factor A)
- FDFT1 (farnesyl-diphosphate farnesyltransferase 1)

Gene set: Dermatomyositis
A myositis and is_a dermatitis that results_in inflammation located_in muscle and located_in skin. The disease may result from either a viral infection or an autoimmune reaction.. A subacute or chronic inflammatory disease of muscle and skin, marked by proximal muscle weakness and a characteristic skin rash. The illness occurs with approximately equal frequency in children and adults. The skin lesions usually take the form of a purplish rash (or less often an exfoliative dermatitis) involving the nose, cheeks, forehead, upper trunk, and arms. The disease is associated with a complement mediated intramuscular microangiopathy, leading to loss of capillaries, muscle ischemia, muscle-fiber necrosis, and perifascicular atrophy. The childhood form of this disease tends to evolve into a systemic vasculitis. Dermatomyositis may occur in association with malignant neoplasms. (From Adams et al., Principles of Neurology, 6th ed, pp1405-6) (Experimental Factor Ontology, EFO_0000398)
Link: http://ctdbase.org/detail.go?type=disease&acc=MESH:D003882
